Transcription factor: ZNF143 (zinc finger protein 143)
Organism: Homo sapiens
Source: TFLink, small- and large-scale evidence (part 5 of 5)

Targets, continued:
SPTSSB, SPTY2D1, SQLE, SQSTM1, SRA1, SRARP, SRBD1, SRC, SRCAP, SRCIN1, SRD5A1, SRD5A3, SREBF1, SREBF2, SREK1, SREK1IP1, SRF, SRFBP1, SRGAP1, SRGAP2, SRGAP2B, SRGAP3, SRGN, SRI, SRL,
SRM, SRP14, SRP19, SRP54, SRP68, SRP72, SRP9, SRPK1, SRPK2, SRPRA, SRPRB, SRR, SRRD, SRRM1, SRRM2, SRRM3, SRRM4, SRRM5, SRRT, SRSF1, SRSF10, SRSF11, SRSF12, SRSF2, SRSF3,
SRSF4, SRSF5, SRSF6, SRSF7, SRSF8, SRSF9, SRXN1, SS18, SS18L1, SS18L2, SSB, SSBP1, SSBP2, SSBP3, SSBP4, SSC4D, SSC5D, SSH1, SSH2, SSH3, SSMEM1, SSNA1, SSPOP, SSR1, SSR2,
SSR3, SSR4, SSRP1, SSTR1, SSTR2, SSTR3, SSTR5, SSU72, SSUH2, SSX2IP, ST13, ST20, ST3GAL1, ST3GAL2, ST3GAL3, ST3GAL4, ST3GAL5, ST3GAL6, ST6GAL1, ST6GAL2, ST6GALNAC1, ST6GALNAC2, ST6GALNAC4, ST6GALNAC5, ST6GALNAC6,
ST7, ST7L, ST8SIA1, ST8SIA2, ST8SIA4, ST8SIA5, ST8SIA6, STAC2, STAG1, STAG2, STAG3, STAM, STAM2, STAMBP, STAMBPL1, STAP2, STAR, STARD10, STARD13, STARD3, STARD3NL, STARD4, STARD5, STARD6, STARD7,
STARD8, STARD9, STAT1, STAT2, STAT3, STAT4, STAT5A, STAT5B, STAT6, STAU1, STAU2, STBD1, STC1, STC2, STEAP1, STEAP1B, STEAP2, STEAP3, STEAP4, STEEP1, STH, STIL, STIM1, STIM2, STIMATE,
STIMATE-MUSTN1, STING1, STIP1, STK10, STK11, STK11IP, STK16, STK17A, STK17B, STK24, STK25, STK26, STK3, STK32A, STK32B, STK32C, STK33, STK35, STK36, STK38, STK38L, STK4, STK40, STKLD1, STMN1,
STMN3, STMN4, STMND1, STMP1, STN1, STOM, STOML1, STOML2, STON1, STON2, STOX1, STOX2, STPG1, STPG2, STPG3, STPG4, STRA6, STRADA, STRADB, STRAP, STRBP, STRIP1, STRIP2, STRN, STRN3,
STRN4, STT3A, STT3B, STUB1, STUM, STX10, STX11, STX12, STX16, STX16-NPEPL1, STX17, STX18, STX1A, STX1B, STX2, STX3, STX4, STX5, STX6, STX7, STX8, STXBP1, STXBP2, STXBP3, STXBP4,
STXBP5, STXBP5L, STXBP6, STYK1, STYX, STYXL1, STYXL2, SUB1, SUCLA2, SUCLG1, SUCLG2, SUCO, SUDS3, SUFU, SUGCT, SUGP1, SUGP2, SUGT1, SULF1, SULF2, SULT1A1, SULT1A2, SULT1C2, SULT2B1, SULT6B1,
SUMF1, SUMF2, SUMO1, SUMO2, SUMO4, SUN1, SUN2, SUN5, SUOX, SUPT16H, SUPT20H, SUPT3H, SUPT4H1, SUPT5H, SUPT6H, SUPT7L, SUPV3L1, SURF1, SURF2, SURF4, SURF6, SUSD1, SUSD2, SUSD3, SUSD4,
SUSD6, SUV39H1, SUV39H2, SUZ12, SV2A, SV2B, SV2C, SVBP, SVIL, SVIP, SVOP, SVOPL, SWAP70, SWI5, SWSAP1, SWT1, SYAP1, SYBU, SYCE1L, SYCE2, SYCE3, SYCN, SYCP1, SYCP2, SYCP2L,
SYCP3, SYDE1, SYDE2, SYF2, SYK, SYMPK, SYN1, SYN2, SYN3, SYNC, SYNCRIP, SYNDIG1, SYNDIG1L, SYNE1, SYNE2, SYNE3, SYNE4, SYNGAP1, SYNGR2, SYNGR3, SYNGR4, SYNJ1, SYNJ2, SYNJ2BP, SYNJ2BP-COX16,
SYNM, SYNPO, SYNPO2, SYNPO2L, SYNPR, SYNRG, SYP, SYPL1, SYPL2, SYS1, SYS1-DBNDD2, SYT1, SYT10, SYT11, SYT12, SYT14, SYT16, SYT17, SYT2, SYT3, SYT4, SYT5, SYT6, SYT7, SYT8,
SYTL1, SYTL2, SYTL3, SYTL4, SYTL5, SYVN1, SZRD1, SZT2, TAAR2, TAB1, TAB2, TAB3, TAC1, TAC3, TAC4, TACC1, TACC2, TACC3, TACO1, TACR1, TACR2, TADA1, TADA2B, TADA3, TAF1,
TAF10, TAF11, TAF12, TAF13, TAF15, TAF1A, TAF1B, TAF1C, TAF1D, TAF2, TAF3, TAF4, TAF4B, TAF5, TAF5L, TAF6, TAF6L, TAF7, TAF8, TAF9, TAF9B, TAFA2, TAFA3, TAFA4, TAFA5,
TAFAZZIN, TAGLN, TAGLN2, TAL1, TAL2, TALDO1, TAMALIN, TAMM41, TANC1, TANC2, TANGO2, TANGO6, TANK, TAOK1, TAOK2, TAOK3, TAP1, TAP2, TAPBP, TAPBPL, TAPT1, TARBP1, TARBP2, TARDBP, TARS1,
TARS2, TARS3, TAS1R1, TAS1R3, TAS2R1, TAS2R13, TAS2R14, TAS2R3, TAS2R38, TAS2R39, TAS2R40, TAS2R41, TAS2R5, TASOR, TASOR2, TASP1, TATDN1, TATDN2, TATDN3, TAX1BP1, TAX1BP3, TBC1D1, TBC1D10A, TBC1D10B, TBC1D10C,
TBC1D12, TBC1D13, TBC1D14, TBC1D15, TBC1D16, TBC1D17, TBC1D19, TBC1D2, TBC1D20, TBC1D22A, TBC1D22B, TBC1D23, TBC1D24, TBC1D25, TBC1D28, TBC1D2B, TBC1D30, TBC1D31, TBC1D32, TBC1D4, TBC1D5, TBC1D7, TBC1D8, TBC1D8B, TBC1D9,
TBC1D9B, TBCA, TBCB, TBCC, TBCCD1, TBCD, TBCE, TBCEL, TBCK, TBK1, TBKBP1, TBL1X, TBL1XR1, TBL2, TBL3, TBP, TBPL1, TBPL2, TBR1, TBX1, TBX10, TBX15, TBX18, TBX19, TBX2,
TBX20, TBX21, TBX3, TBX4, TBX5, TBX6, TBXA2R, TBXAS1, TBXT, TC2N, TCAF1, TCAF2C, TCAIM, TCAP, TCEA1, TCEA2, TCEA3, TCEAL1, TCEAL3, TCEAL4, TCEAL5, TCEAL7, TCEAL9, TCEANC, TCEANC2,
TCERG1, TCERG1L, TCF12, TCF19, TCF20, TCF21, TCF23, TCF25, TCF3, TCF4, TCF7, TCF7L1, TCF7L2, TCFL5, TCHP, TCIM, TCIRG1, TCL1A, TCL1B, TCN2, TCOF1, TCP1, TCP10L, TCP11L1, TCP11L2,
TCTA, TCTN1, TCTN2, TCTN3, TDG, TDH, TDO2, TDP1, TDP2, TDRD10, TDRD12, TDRD15, TDRD3, TDRD5, TDRD6, TDRD7, TDRD9, TDRKH, TDRP, TEAD1, TEAD2, TEAD3, TEAD4, TEC, TECPR1,
TECPR2, TECR, TECTB, TEDC1, TEDC2, TEF, TEFM, TEKT1, TEKT3, TEKT4, TEKT5, TEKTIP1, TEKTL1, TELO2, TEN1, TENM2, TENM3, TENM4, TENT2, TENT4A, TENT4B, TENT5A, TENT5B, TENT5C, TEP1,
TEPSIN, TERF1, TERF2, TERF2IP, TERT, TES, TESC, TESK1, TESK2, TESMIN, TESPA1, TET1, TET2, TET3, TEX10, TEX101, TEX11, TEX12, TEX13B, TEX14, TEX15, TEX19, TEX2, TEX22, TEX261,
TEX264, TEX28, TEX29, TEX30, TEX38, TEX44, TEX48, TEX52, TEX53, TEX54, TEX55, TEX56P, TEX9, TFAM, TFAP2A, TFAP2C, TFAP2E, TFAP4, TFB1M, TFB2M, TFCP2, TFCP2L1, TFDP1, TFDP2, TFDP3,
TFE3, TFEB, TFEC, TFF1, TFF2, TFF3, TFG, TFIP11, TFPI, TFPI2, TFPT, TFR2, TFRC, TG, TGDS, TGFA, TGFB1, TGFB2, TGFB3, TGFBI, TGFBR1, TGFBR2, TGFBR3, TGFBR3L, TGFBRAP1,
TGIF1, TGIF2, TGIF2-RAB5IF, TGM1, TGM2, TGM5, TGOLN2, TGS1, TH, THADA, THAP1, THAP10, THAP11, THAP12, THAP2, THAP3, THAP4, THAP5, THAP6, THAP7, THAP8, THAP9, THBD, THBS1, THBS3,
THBS4, THEM4, THEM5, THEM6, THEMIS2, THG1L, THNSL1, THNSL2, THOC1, THOC2, THOC3, THOC5, THOC6, THOC7, THOP1, THPO, THRA, THRAP3, THRB, THRSP, THSD4, THSD7A, THSD7B, THSD8, THTPA,
THUMPD1, THUMPD2, THUMPD3, THY1, THYN1, TIA1, TIAL1, TIAM1, TIAM2, TICAM1, TICAM2, TICRR, TIE1, TIFA, TIFAB, TIGAR, TIGD1, TIGD2, TIGD3, TIGD4, TIGD5, TIGD6, TIGD7, TIGIT, TIMCC,
TIMD4, TIMELESS, TIMM10, TIMM10B, TIMM13, TIMM17A, TIMM17B, TIMM21, TIMM22, TIMM23, TIMM23B, TIMM29, TIMM44, TIMM50, TIMM8A, TIMM8B, TIMM9, TIMMDC1, TIMP1, TIMP2, TIMP3, TIMP4, TINAGL1, TINCR, TINF2,
TIPARP, TIPE1, TIPE2, TIPE3, TIPIN, TIPRL, TIRAP, TJAP1, TJP1, TJP2, TJP3, TK1, TK2, TKFC, TKT, TKTL1, TKTL2, TLCD1, TLCD2, TLCD3A, TLCD3B, TLCD4, TLCD4-RWDD3, TLCD5, TLDC2,
TLE1, TLE2, TLE3, TLE4, TLE5, TLE6, TLE7, TLK1, TLK2, TLL2, TLN1, TLN2, TLNRD1, TLR1, TLR10, TLR2, TLR3, TLR5, TLR6, TLR7, TLR9, TLX1, TLX2, TLX3, TM2D1,
TM2D2, TM2D3, TM4SF1, TM4SF4, TM4SF5, TM6SF1, TM7SF2, TM7SF3, TM9SF1, TM9SF2, TM9SF3, TM9SF4, TMA16, TMA7, TMBIM1, TMBIM4, TMBIM6, TMC1, TMC3, TMC4, TMC5, TMC6, TMC7, TMC8, TMCC1,
TMCC2, TMCC3, TMCO1, TMCO2, TMCO4, TMCO6, TMED1, TMED10, TMED2, TMED3, TMED4, TMED5, TMED6, TMED7, TMED8, TMED9, TMEFF1, TMEM101, TMEM102, TMEM105, TMEM106A, TMEM106B, TMEM106C, TMEM107, TMEM108,
TMEM109, TMEM11, TMEM114, TMEM115, TMEM116, TMEM117, TMEM119, TMEM120A, TMEM120B, TMEM121, TMEM121B, TMEM123, TMEM125, TMEM126A, TMEM126B, TMEM127, TMEM128, TMEM129, TMEM130, TMEM131, TMEM131L, TMEM132A, TMEM132B, TMEM132C, TMEM132D,
TMEM132E, TMEM134, TMEM135, TMEM138, TMEM139, TMEM140, TMEM141, TMEM143, TMEM144, TMEM145, TMEM147, TMEM14A, TMEM14B, TMEM14C, TMEM14EP, TMEM150A, TMEM150B, TMEM150C, TMEM151A, TMEM154, TMEM156, TMEM158, TMEM160, TMEM161A, TMEM161B,
TMEM163, TMEM164, TMEM165, TMEM167A, TMEM167B, TMEM168, TMEM169, TMEM17, TMEM170A, TMEM170B, TMEM171, TMEM175, TMEM176A, TMEM177, TMEM178A, TMEM178B, TMEM179, TMEM179B, TMEM18, TMEM181, TMEM182, TMEM183A, TMEM184A, TMEM184B, TMEM184C,
TMEM185A, TMEM185B, TMEM186, TMEM187, TMEM191C, TMEM192, TMEM198, TMEM200A, TMEM200B, TMEM201, TMEM203, TMEM204, TMEM205, TMEM208, TMEM209, TMEM210, TMEM213, TMEM214, TMEM215, TMEM216, TMEM217, TMEM218, TMEM219, TMEM221, TMEM222,
TMEM223, TMEM229A, TMEM229B, TMEM230, TMEM231, TMEM232, TMEM234, TMEM236, TMEM237, TMEM238, TMEM242, TMEM243, TMEM245, TMEM247, TMEM248, TMEM25, TMEM250, TMEM252, TMEM253, TMEM254, TMEM255B, TMEM256, TMEM256-PLSCR3, TMEM258, TMEM259,
TMEM26, TMEM260, TMEM263, TMEM265, TMEM266, TMEM267, TMEM268, TMEM272, TMEM273, TMEM275, TMEM278, TMEM31, TMEM33, TMEM35A, TMEM35B, TMEM37, TMEM38A, TMEM38B, TMEM39A, TMEM39B, TMEM40, TMEM41A, TMEM41B, TMEM42, TMEM43,
TMEM44, TMEM45A, TMEM45B, TMEM47, TMEM50A, TMEM50B, TMEM51, TMEM52, TMEM53, TMEM54, TMEM59, TMEM59L, TMEM60, TMEM61, TMEM62, TMEM63A, TMEM63B, TMEM63C, TMEM64, TMEM65, TMEM67, TMEM68, TMEM69, TMEM70, TMEM72,
TMEM74, TMEM74B, TMEM78, TMEM79, TMEM80, TMEM82, TMEM86A, TMEM87A, TMEM87B, TMEM8B, TMEM9, TMEM91, TMEM92, TMEM94, TMEM97, TMEM98, TMEM9B, TMF1, TMIE, TMIGD2, TMIGD3, TMLHE, TMOD1, TMOD2, TMOD3,
TMOD4, TMPO, TMPPE, TMPRSS11E, TMPRSS12, TMPRSS13, TMPRSS2, TMPRSS3, TMPRSS4, TMPRSS6, TMSB10, TMSB15A, TMSB15B, TMSB4X, TMT1B, TMTC1, TMTC2, TMTC3, TMTC4, TMUB1, TMUB2, TMX1, TMX2, TMX3, TMX4,
TNC, TNF, TNFAIP1, TNFAIP2, TNFAIP3, TNFAIP8, TNFRSF10A, TNFRSF10B, TNFRSF10C, TNFRSF10D, TNFRSF11A, TNFRSF11B, TNFRSF12A, TNFRSF13B, TNFRSF13C, TNFRSF14, TNFRSF18, TNFRSF19, TNFRSF1A, TNFRSF1B, TNFRSF21, TNFRSF25, TNFRSF4, TNFRSF8, TNFRSF9,
TNFSF10, TNFSF11, TNFSF12, TNFSF13, TNFSF14, TNFSF8, TNFSF9, TNIK, TNIP1, TNIP2, TNIP3, TNK1, TNK2, TNKS, TNKS2, TNNC1, TNNC2, TNNI1, TNNI2, TNNI3, TNNI3K, TNNT1, TNNT2, TNNT3, TNPO1,
TNPO2, TNPO3, TNR, TNRC18, TNRC6A, TNRC6B, TNRC6C, TNS1, TNS2, TNS3, TNS4, TNXB, TOB1, TOB2, TOE1, TOGARAM1, TOGARAM2, TOLLIP, TOM1, TOM1L1, TOM1L2, TOMM20, TOMM20L, TOMM22, TOMM34,
TOMM40, TOMM40L, TOMM5, TOMM6, TOMM7, TOMM70, TONSL, TOP1, TOP1MT, TOP2A, TOP2B, TOP3A, TOP3B, TOP6BL, TOPBP1, TOPORS, TOR1A, TOR1AIP1, TOR1AIP2, TOR1B, TOR2A, TOR3A, TOR4A, TOX, TOX2,
TOX3, TOX4, TP53, TP53AIP1, TP53BP1, TP53BP2, TP53I11, TP53I13, TP53I3, TP53INP1, TP53INP2, TP53RK, TP53TG5, TP73, TPBG, TPCN1, TPCN2, TPD52, TPD52L1, TPD52L2, TPD52L3, TPGS1, TPGS2, TPH2, TPI1,
TPK1, TPM1, TPM2, TPM3, TPM4, TPMT, TPO, TPP1, TPP2, TPPP, TPPP3, TPR, TPRA1, TPRG1, TPRG1L, TPRKB, TPRN, TPRX1, TPST1, TPST2, TPT1, TPX2, TRA2A, TRA2B, TRABD,
TRABD2A, TRABD2B, TRAC, TRADD, TRAF1, TRAF2, TRAF3, TRAF3IP2, TRAF3IP3, TRAF4, TRAF5, TRAF6, TRAF7, TRAFD1, TRAIP, TRAJ14, TRAJ37, TRAJ41, TRAJ42, TRAJ49, TRAJ5, TRAJ50, TRAJ52, TRAJ53, TRAJ54,
TRAJ59, TRAK1, TRAK2, TRAM1, TRAM1L1, TRAM2, TRANK1, TRAP1, TRAPPC1, TRAPPC10, TRAPPC11, TRAPPC12, TRAPPC13, TRAPPC14, TRAPPC2, TRAPPC2B, TRAPPC2L, TRAPPC3, TRAPPC4, TRAPPC5, TRAPPC6A, TRAPPC6B, TRAPPC8, TRAPPC9, TRAV1-2,
TRAV10, TRAV12-3, TRAV13-1, TRAV13-2, TRAV16, TRAV17, TRAV18, TRAV2, TRAV20, TRAV23DV6, TRAV25, TRAV26-1, TRAV26-2, TRAV27, TRAV29DV5, TRAV3, TRAV30, TRAV39, TRAV4, TRAV40, TRAV41, TRAV5, TRAV6, TRAV8-1, TRAV8-2,
TRAV8-3, TRAV8-4, TRAV8-6, TRAV8-7, TRAV9-2, TRBC1, TRBC2, TRBJ1-1, TRBJ1-2, TRBV10-3, TRBV11-1, TRBV12-5, TRBV13, TRBV14, TRBV2, TRBV20-1, TRBV20OR9-2, TRBV24-1, TRBV29-1, TRBV30, TRBV4-1, TRBV5-1, TRBV5-3, TRBV5-6, TRBV5-7,
TRBV6-5, TRBV6-6, TRBV7-9, TRBV9, TRDMT1, TRDN, TRDV2, TRDV3, TREH, TREML2, TRERF1, TREX1, TREX2, TRGV1, TRGV2, TRGV3, TRGV4, TRGV5, TRGV8, TRGV9, TRHDE, TRHR, TRIAP1, TRIB1, TRIB2,
TRIB3, TRIM11, TRIM13, TRIM14, TRIM15, TRIM16, TRIM16L, TRIM17, TRIM2, TRIM21, TRIM23, TRIM24, TRIM25, TRIM26, TRIM27, TRIM28, TRIM29, TRIM3, TRIM31, TRIM32, TRIM33, TRIM35, TRIM36, TRIM37, TRIM38,
TRIM39, TRIM4, TRIM41, TRIM42, TRIM44, TRIM45, TRIM46, TRIM47, TRIM5, TRIM50, TRIM52, TRIM54, TRIM55, TRIM56, TRIM58, TRIM59, TRIM62, TRIM65, TRIM66, TRIM67, TRIM68, TRIM69, TRIM7, TRIM71, TRIM72,
TRIM8, TRIM9, TRIML2, TRIO, TRIOBP, TRIP10, TRIP11, TRIP12, TRIP13, TRIP4, TRIP6, TRIQK, TRIR, TRIT1, TRMO, TRMT1, TRMT10A, TRMT10B, TRMT10C, TRMT11, TRMT112, TRMT13, TRMT1L, TRMT2A, TRMT2B,
TRMT44, TRMT5, TRMT6, TRMT61A, TRMT61B, TRMT9B, TRMU, TRNAU1AP, TRNP1, TRNT1, TRO, TROAP, TRPC1, TRPC3, TRPC4, TRPC4AP, TRPC7, TRPM2, TRPM3, TRPM4, TRPM6, TRPM7, TRPM8, TRPS1, TRPT1,
TRPV1, TRPV2, TRPV3, TRPV4, TRPV5, TRPV6, TRRAP, TRUB1, TRUB2, TSACC, TSC1, TSC2, TSC22D1, TSC22D2, TSC22D3, TSC22D4, TSEN15, TSEN2, TSEN34, TSEN54, TSFM, TSG101, TSGA10, TSGA10IP, TSHR,
TSHZ1, TSHZ2, TSHZ3, TSKS, TSKU, TSLIG1, TSLIG2, TSLIG3A, TSLIG3B, TSLIG3C, TSLP, TSN, TSNARE1, TSNAX, TSNAX-DISC1, TSNAXIP1, TSPAN1, TSPAN10, TSPAN12, TSPAN13, TSPAN14, TSPAN15, TSPAN16, TSPAN17, TSPAN18,
TSPAN19, TSPAN2, TSPAN3, TSPAN31, TSPAN32, TSPAN33, TSPAN4, TSPAN5, TSPAN6, TSPAN7, TSPAN8, TSPAN9, TSPEAR, TSPO, TSPO2, TSPOAP1, TSPYL1, TSPYL2, TSPYL4, TSPYL5, TSR1, TSR2, TSR3, TSSC4, TSSK3,
TSSK4, TSSK6, TST, TSTD1, TSTD2, TSTD3P, TTBK1, TTBK2, TTC1, TTC12, TTC13, TTC14, TTC16, TTC17, TTC19, TTC21A, TTC21B, TTC22, TTC23, TTC23L, TTC24, TTC27, TTC28, TTC29, TTC3,
TTC31, TTC32, TTC33, TTC34, TTC38, TTC39A, TTC39B, TTC39C, TTC4, TTC5, TTC6, TTC7A, TTC7B, TTC8, TTC9, TTC9B, TTC9C, TTF1, TTF2, TTI1, TTI2, TTK, TTL, TTLL1, TTLL11,
TTLL12, TTLL13, TTLL2, TTLL3, TTLL4, TTLL5, TTLL6, TTLL7, TTLL9, TTN, TTPA, TTPAL, TTYH1, TTYH2, TTYH3, TUBA1A, TUBA1B, TUBA1C, TUBA4A, TUBA4B, TUBA8, TUBB, TUBB1, TUBB2A, TUBB2B,
TUBB3, TUBB4A, TUBB4B, TUBB6, TUBB8, TUBD1, TUBE1, TUBG1, TUBG2, TUBGCP2, TUBGCP3, TUBGCP4, TUBGCP5, TUBGCP6, TUFM, TUFT1, TULP2, TULP3, TULP4, TUSC1, TUSC2, TUSC3, TUT1, TUT4, TUT7,
TVP23A, TVP23B, TVP23C, TWF1, TWF2, TWIST1, TWNK, TWSG1, TXLNA, TXLNB, TXLNG, TXN, TXN2, TXNDC11, TXNDC12, TXNDC15, TXNDC16, TXNDC17, TXNDC5, TXNDC9, TXNIP, TXNL1, TXNL4A, TXNL4B, TXNRD1,
TXNRD2, TXNRD3, TYK2, TYMP, TYMS, TYRO3, TYROBP, TYSND1, TYW1, TYW1B, TYW2, TYW3, TYW5, TZMP1, U2AF1, U2AF1L4, U2AF2, U2SURP, UACA, UAP1, UAP1L1, UBA1, UBA2, UBA3, UBA5,
UBA52, UBA6, UBA7, UBAC1, UBAC2, UBALD1, UBALD2, UBAP1, UBAP1L, UBAP2, UBAP2L, UBASH3B, UBB, UBC, UBE2A, UBE2B, UBE2C, UBE2D1, UBE2D2, UBE2D3, UBE2D4, UBE2E1, UBE2E2, UBE2E3, UBE2F,
UBE2F-SCLY, UBE2G1, UBE2G2, UBE2H, UBE2I, UBE2J1, UBE2J2, UBE2K, UBE2L3, UBE2L5, UBE2L6, UBE2M, UBE2N, UBE2O, UBE2Q1, UBE2Q2, UBE2QL1, UBE2R2, UBE2S, UBE2T, UBE2V1, UBE2V2, UBE2W, UBE2Z, UBE3A,
UBE3B, UBE3C, UBE3D, UBE4A, UBE4B, UBFD1, UBIAD1, UBL3, UBL4A, UBL4B, UBL5, UBL7, UBLCP1, UBN1, UBN2, UBOX5, UBP1, UBQLN1, UBQLN2, UBQLN4, UBR1, UBR2, UBR3, UBR4, UBR5,
UBR7, UBTD1, UBTD2, UBTF, UBXN1, UBXN10, UBXN11, UBXN2A, UBXN2B, UBXN4, UBXN6, UBXN7, UBXN8, UCHL3, UCHL5, UCK1, UCK2, UCKL1, UCMA, UCN, UCP2, UEVLD, UFC1, UFD1, UFL1,
UFM1, UFSP1, UFSP2, UGCG, UGDH, UGGT1, UGGT2, UGP2, UGT1A4, UGT1A5, UGT1A6, UGT1A7, UGT1A9, UGT2B7, UGT3A1, UGT3A2, UGT8, UHMK1, UHRF1, UHRF2, UIMC1, ULBP1, ULBP2, ULBP3, ULK1,
ULK2, ULK3, ULK4, UMAD1, UMOD, UMODL1, UMPS, UNC119, UNC119B, UNC13A, UNC13B, UNC13D, UNC45A, UNC45B, UNC50, UNC5A, UNC5B, UNC5C, UNC5CL, UNC79, UNC80, UNC93A, UNC93B1, UNG, UNK,
UNKL, UPB1, UPF1, UPF2, UPF3A, UPF3B, UPK1A, UPK1B, UPK2, UPK3A, UPK3B, UPK3BL1, UPP1, UPP2, UPRT, UQCC1, UQCC2, UQCC3, UQCC4, UQCC5, UQCC6, UQCR10, UQCR11, UQCRB, UQCRC1,
UQCRC2, UQCRFS1, UQCRH, UQCRHL, UQCRQ, URAD, URB1, URB2, URGCP, URGCP-MRPS24, URI1, URM1, UROC1, UROD, UROS, USB1, USE1, USF1, USF2, USF3, USH1C, USH1G, USHBP1, USO1, USP1,
USP10, USP11, USP12, USP13, USP14, USP15, USP16, USP17L23, USP18, USP19, USP2, USP20, USP21, USP22, USP24, USP25, USP27X, USP28, USP3, USP30, USP31, USP32, USP33, USP34, USP35,
USP36, USP37, USP38, USP39, USP4, USP40, USP41P, USP42, USP43, USP44, USP45, USP46, USP47, USP48, USP49, USP5, USP51, USP53, USP54, USP6NL, USP7, USP8, USP9X, USPL1, UST,
UTP11, UTP14A, UTP15, UTP18, UTP20, UTP23, UTP25, UTP3, UTP4, UTP6, UTRN, UTS2B, UTS2R, UTY, UVRAG, UVSSA, UXS1, UXT, VAC14, VAMP1, VAMP2, VAMP3, VAMP4, VAMP5, VAMP7,
VAMP8, VANGL1, VANGL2, VAPA, VAPB, VARS1, VARS2, VASH1, VASH2, VASN, VASP, VAT1, VAT1L, VAV1, VAV2, VAV3, VAX2, VBP1, VCAM1, VCAN, VCF1, VCF2, VCL, VCP, VCPIP1,
VCPKMT, VDAC1, VDAC2, VDAC3, VDR, VEGFA, VEGFB, VEGFC, VEPH1, VEZF1, VEZT, VGF, VGLL2, VGLL3, VGLL4, VHL, VIL1, VILL, VIM, VIP, VIPAS39, VIPR1, VIPR2, VIRMA, VIT,
VKORC1, VKORC1L1, VLDLR, VMA12, VMA21, VMA22, VMAC, VMO1, VMP1, VN1R2, VNN1, VNN2, VNN3P, VOPP1, VPREB1, VPS11, VPS13A, VPS13B, VPS13C, VPS13D, VPS16, VPS18, VPS25, VPS26A, VPS26B,
VPS26C, VPS28, VPS29, VPS33A, VPS33B, VPS35, VPS35L, VPS36, VPS37A, VPS37B, VPS37C, VPS37D, VPS39, VPS41, VPS45, VPS4A, VPS4B, VPS50, VPS51, VPS52, VPS53, VPS54, VPS72, VPS8, VPS9D1,
VRK1, VRK2, VRK3, VRTN, VSIG1, VSIG10, VSIG10L, VSIG8, VSIR, VSNL1, VSTM2A, VSTM2B, VSTM2L, VSTM4, VSTM5, VSX1, VSX2, VTA1, VTCN1, VTI1A, VTI1B, VTN, VWA1, VWA3B, VWA5A,
VWA5B1, VWA5B2, VWA7, VWA8, VWC2L, VWCE, VWDE, VXN, WAC, WAPL, WARS1, WARS2, WAS, WASF1, WASF2, WASF3, WASHC2A, WASHC2C, WASHC3, WASHC4, WASHC5, WASL, WBP1, WBP11, WBP1L,
WBP2, WBP2NL, WBP4, WDCP, WDFY1, WDFY2, WDFY3, WDFY4, WDHD1, WDPCP, WDR1, WDR11, WDR12, WDR13, WDR17, WDR18, WDR19, WDR20, WDR24, WDR25, WDR26, WDR27, WDR3, WDR31, WDR33,
WDR35, WDR36, WDR37, WDR38, WDR4, WDR41, WDR43, WDR44, WDR45, WDR45B, WDR46, WDR47, WDR48, WDR5, WDR53, WDR54, WDR55, WDR59, WDR5B, WDR6, WDR62, WDR64, WDR7, WDR70, WDR73,
WDR74, WDR75, WDR76, WDR77, WDR81, WDR82, WDR83, WDR83OS, WDR86, WDR87, WDR88, WDR89, WDR90, WDR91, WDR93, WDR97, WDSUB1, WDTC1, WEE1, WEE2, WFDC1, WFDC10B, WFDC12, WFDC13, WFDC2,
WFDC3, WFDC6, WFDC8, WFIKKN2, WFS1, WHAMM, WHR1, WHRN, WIF1, WIPF1, WIPF2, WIPF3, WIPI1, WIPI2, WIZ, WLS, WNK1, WNK2, WNK3, WNK4, WNT1, WNT10A, WNT10B, WNT11, WNT2B,
WNT3A, WNT4, WNT5A, WNT5B, WNT6, WNT7A, WNT7B, WNT8A, WNT8B, WNT9A, WRAP53, WRAP73, WRN, WRNIP1, WSB1, WSB2, WSCD1, WSCD2, WT1, WTAP, WTIP, WWC1, WWC2, WWC3, WWOX,
WWP1, WWP2, WWTR1, XAB2, XBP1, XCL2, XDH, XG, XIAP, XIRP1, XK, XKR4, XKR5, XKR6, XKR7, XKR8, XKR9, XKRX, XPA, XPC, XPNPEP1, XPNPEP3, XPO1, XPO4, XPO5,
XPO6, XPO7, XPOT, XPR1, XRCC1, XRCC2, XRCC3, XRCC4, XRCC5, XRCC6, XRN1, XRN2, XRRA1, XTBD1, XXYLT1, XYLB, XYLT1, XYLT2, YAE1, YAF2, YAP1, YARS1, YARS2, YBEY, YBX1,
YBX2, YBX3, YDJC, YEATS2, YEATS4, YES1, YIF1A, YIF1B, YIPF1, YIPF2, YIPF3, YIPF4, YIPF5, YIPF6, YIPF7, YJU2, YJU2B, YKT6, YLPM1, YME1L1, YOD1, YPEL1, YPEL2, YPEL3, YPEL4,
YPEL5, YRDC, YTHDC1, YTHDC2, YTHDF1, YTHDF2, YTHDF3, YWHAB, YWHAE, YWHAG, YWHAH, YWHAQ, YWHAZ, YY1, YY1AP1, ZACN, ZAP70, ZAR1L, ZBBX, ZBED1, ZBED11, ZBED3, ZBED4, ZBED5, ZBED6,
ZBED8, ZBED8L, ZBP1, ZBTB1, ZBTB10, ZBTB11, ZBTB12, ZBTB14, ZBTB16, ZBTB17, ZBTB18, ZBTB20, ZBTB21, ZBTB22, ZBTB24, ZBTB25, ZBTB26, ZBTB3, ZBTB32, ZBTB33, ZBTB34, ZBTB35, ZBTB37, ZBTB38, ZBTB39,
ZBTB4, ZBTB40, ZBTB41, ZBTB42, ZBTB43, ZBTB44, ZBTB45, ZBTB46, ZBTB47, ZBTB48, ZBTB49, ZBTB5, ZBTB6, ZBTB7A, ZBTB7B, ZBTB7C, ZBTB8A, ZBTB8B, ZBTB9, ZC2HC1A, ZC2HC1C, ZC3H10, ZC3H11A, ZC3H11D, ZC3H12A,
ZC3H12B, ZC3H12C, ZC3H12D, ZC3H13, ZC3H14, ZC3H15, ZC3H18, ZC3H3, ZC3H4, ZC3H6, ZC3H7A, ZC3H7B, ZC3H8, ZC3HAV1, ZC3HAV1L, ZC3HC1, ZC4H2, ZCCHC10, ZCCHC12, ZCCHC14, ZCCHC17, ZCCHC18, ZCCHC2, ZCCHC24, ZCCHC4,
ZCCHC7, ZCCHC8, ZCCHC9, ZCRB1, ZCWPW1, ZCWPW2, ZDBF2, ZDHHC1, ZDHHC11, ZDHHC12, ZDHHC13, ZDHHC14, ZDHHC15, ZDHHC16, ZDHHC17, ZDHHC18, ZDHHC2, ZDHHC20, ZDHHC21, ZDHHC22, ZDHHC23, ZDHHC24, ZDHHC3, ZDHHC4, ZDHHC5,
ZDHHC6, ZDHHC7, ZDHHC8, ZDHHC9, ZEB1, ZEB2, ZER1, ZFAND1, ZFAND2A, ZFAND2B, ZFAND3, ZFAND4, ZFAND5, ZFAND6, ZFAT, ZFC3H1, ZFHX2, ZFHX3, ZFHX4, ZFP1, ZFP14, ZFP2, ZFP28, ZFP3, ZFP30,
ZFP36, ZFP36L1, ZFP36L2, ZFP37, ZFP41, ZFP42, ZFP62, ZFP64, ZFP69, ZFP69B, ZFP82, ZFP90, ZFP91, ZFP91-CNTF, ZFPL1, ZFPM1, ZFPM2, ZFR, ZFR2, ZFTA, ZFTRAF1, ZFX, ZFYVE1, ZFYVE16, ZFYVE19,
ZFYVE21, ZFYVE26, ZFYVE27, ZFYVE28, ZFYVE9, ZG16B, ZGLP1, ZGPAT, ZGRF1, ZHX1, ZHX1-C8orf76, ZHX2, ZHX3, ZIC1, ZIC2, ZIC3, ZIC4, ZIK1, ZIM2, ZKSCAN1, ZKSCAN2, ZKSCAN3, ZKSCAN4, ZKSCAN5, ZKSCAN7,
ZKSCAN8, ZMAT1, ZMAT2, ZMAT3, ZMAT4, ZMAT5, ZMIZ1, ZMIZ2, ZMPSTE24, ZMYM1, ZMYM2, ZMYM3, ZMYM4, ZMYM5, ZMYM6, ZMYND10, ZMYND11, ZMYND12, ZMYND15, ZMYND19, ZMYND8, ZNF10, ZNF100, ZNF101, ZNF106,
ZNF107, ZNF112, ZNF114, ZNF117, ZNF12, ZNF121, ZNF124, ZNF132, ZNF133, ZNF134, ZNF135, ZNF136, ZNF138, ZNF14, ZNF140, ZNF141, ZNF142, ZNF143, ZNF146, ZNF148, ZNF154, ZNF155, ZNF16, ZNF160, ZNF165,
ZNF169, ZNF17, ZNF174, ZNF175, ZNF177, ZNF18, ZNF180, ZNF181, ZNF182, ZNF184, ZNF185, ZNF189, ZNF19, ZNF195, ZNF197, ZNF2, ZNF20, ZNF200, ZNF202, ZNF205, ZNF207, ZNF211, ZNF212, ZNF213, ZNF214,
ZNF217, ZNF219, ZNF221, ZNF222, ZNF223, ZNF224, ZNF225, ZNF226, ZNF227, ZNF229, ZNF23, ZNF230, ZNF232, ZNF233, ZNF234, ZNF235, ZNF236, ZNF239, ZNF24, ZNF248, ZNF25, ZNF250, ZNF251, ZNF253, ZNF254,
ZNF256, ZNF257, ZNF26, ZNF260, ZNF263, ZNF264, ZNF266, ZNF267, ZNF268, ZNF273, ZNF274, ZNF275, ZNF276, ZNF277, ZNF28, ZNF280A, ZNF280B, ZNF280C, ZNF280D, ZNF281, ZNF282, ZNF283, ZNF284, ZNF285, ZNF286A,
ZNF286B, ZNF287, ZNF292, ZNF296, ZNF3, ZNF30, ZNF300, ZNF302, ZNF304, ZNF311, ZNF316, ZNF317, ZNF318, ZNF319, ZNF32, ZNF320, ZNF321P, ZNF322, ZNF324, ZNF324B, ZNF326, ZNF329, ZNF331, ZNF333, ZNF334,
ZNF335, ZNF337, ZNF33A, ZNF33B, ZNF34, ZNF341, ZNF343, ZNF345, ZNF346, ZNF347, ZNF35, ZNF350, ZNF354A, ZNF354B, ZNF354C, ZNF358, ZNF362, ZNF365, ZNF367, ZNF37A, ZNF382, ZNF383, ZNF384, ZNF385A, ZNF385B,
ZNF385C, ZNF391, ZNF394, ZNF395, ZNF396, ZNF397, ZNF398, ZNF404, ZNF407, ZNF408, ZNF41, ZNF410, ZNF414, ZNF416, ZNF417, ZNF418, ZNF419, ZNF420, ZNF423, ZNF425, ZNF426, ZNF428, ZNF429, ZNF43, ZNF430,
ZNF431, ZNF432, ZNF433, ZNF436, ZNF438, ZNF439, ZNF44, ZNF440, ZNF441, ZNF442, ZNF443, ZNF444, ZNF445, ZNF446, ZNF449, ZNF45, ZNF451, ZNF454, ZNF460, ZNF461, ZNF462, ZNF467, ZNF468, ZNF470, ZNF471,
ZNF473, ZNF48, ZNF480, ZNF483, ZNF484, ZNF485, ZNF487, ZNF488, ZNF490, ZNF491, ZNF493, ZNF496, ZNF497, ZNF500, ZNF501, ZNF502, ZNF503, ZNF506, ZNF507, ZNF510, ZNF511, ZNF511-PRAP1, ZNF512, ZNF512B, ZNF513,
ZNF514, ZNF516, ZNF517, ZNF518A, ZNF518B, ZNF519, ZNF521, ZNF524, ZNF525, ZNF526, ZNF527, ZNF528, ZNF529, ZNF530, ZNF532, ZNF536, ZNF540, ZNF543, ZNF544, ZNF546, ZNF547, ZNF548, ZNF549, ZNF550, ZNF551,
ZNF552, ZNF554, ZNF555, ZNF556, ZNF557, ZNF558, ZNF559, ZNF561, ZNF562, ZNF563, ZNF564, ZNF565, ZNF566, ZNF567, ZNF568, ZNF569, ZNF57, ZNF570, ZNF571, ZNF572, ZNF573, ZNF574, ZNF575, ZNF576, ZNF577,
ZNF578, ZNF579, ZNF580, ZNF581, ZNF582, ZNF583, ZNF584, ZNF585A, ZNF585B, ZNF586, ZNF587, ZNF587B, ZNF589, ZNF592, ZNF593, ZNF594, ZNF596, ZNF597, ZNF598, ZNF599, ZNF600, ZNF605, ZNF606, ZNF607, ZNF608,
ZNF609, ZNF610, ZNF611, ZNF613, ZNF614, ZNF615, ZNF616, ZNF618, ZNF619, ZNF620, ZNF621, ZNF622, ZNF623, ZNF624, ZNF625, ZNF625-ZNF20, ZNF627, ZNF628, ZNF629, ZNF630, ZNF638, ZNF639, ZNF641, ZNF644, ZNF646,
ZNF648, ZNF649, ZNF652, ZNF653, ZNF654, ZNF655, ZNF658, ZNF66, ZNF660, ZNF664, ZNF665, ZNF667, ZNF668, ZNF669, ZNF670, ZNF670-ZNF695, ZNF671, ZNF672, ZNF674, ZNF675, ZNF678, ZNF680, ZNF682, ZNF684, ZNF687,
ZNF688, ZNF689, ZNF69, ZNF691, ZNF692, ZNF695, ZNF696, ZNF697, ZNF699, ZNF7, ZNF70, ZNF700, ZNF701, ZNF703, ZNF704, ZNF706, ZNF707, ZNF708, ZNF709, ZNF71, ZNF710, ZNF713, ZNF714, ZNF717, ZNF718,
ZNF721, ZNF724, ZNF726, ZNF730, ZNF732, ZNF736, ZNF737, ZNF738, ZNF74, ZNF740, ZNF746, ZNF747, ZNF749, ZNF750, ZNF75A, ZNF75D, ZNF76, ZNF761, ZNF763, ZNF764, ZNF765, ZNF766, ZNF768, ZNF77, ZNF770,
ZNF771, ZNF772, ZNF773, ZNF774, ZNF775, ZNF776, ZNF778, ZNF780A, ZNF780B, ZNF781, ZNF782, ZNF783, ZNF784, ZNF785, ZNF786, ZNF787, ZNF788P, ZNF789, ZNF79, ZNF790, ZNF791, ZNF792, ZNF793, ZNF799, ZNF8,
ZNF80, ZNF800, ZNF804B, ZNF805, ZNF808, ZNF81, ZNF813, ZNF814, ZNF816, ZNF821, ZNF823, ZNF827, ZNF829, ZNF83, ZNF830, ZNF831, ZNF835, ZNF836, ZNF837, ZNF839, ZNF84, ZNF841, ZNF843, ZNF845, ZNF846,
ZNF85, ZNF850, ZNF852, ZNF853, ZNF860, ZNF862, ZNF865, ZNF875, ZNF878, ZNF879, ZNF880, ZNF888, ZNF891, ZNF91, ZNF92, ZNF93, ZNFX1, ZNG1B, ZNG1C, ZNG1E, ZNHIT1, ZNHIT2, ZNHIT3, ZNHIT6, ZNRD2,
ZNRF1, ZNRF2, ZNRF3, ZP2, ZP3, ZPBP, ZPBP2, ZPR1, ZRANB2, ZRANB3, ZRSR2, ZSCAN1, ZSCAN10, ZSCAN12, ZSCAN16, ZSCAN18, ZSCAN2, ZSCAN20, ZSCAN21, ZSCAN22, ZSCAN23, ZSCAN25, ZSCAN26, ZSCAN29, ZSCAN30,
ZSCAN31, ZSCAN32, ZSCAN4, ZSCAN5A, ZSCAN5C, ZSCAN9, ZSWIM1, ZSWIM2, ZSWIM3, ZSWIM4, ZSWIM5, ZSWIM6, ZSWIM7, ZSWIM8, ZSWIM9, ZUP1, ZW10, ZWILCH, ZWINT, ZXDA, ZXDB, ZXDC, ZYG11B, ZYX, ZZEF1,
ZZZ3
